microRNA set: dense body (GO:0097433)
Species: Mus musculus
Database: miEAA, GO Annotations indirect mature

microRNAs (17):
- mmu-miR-1b-5p
- mmu-miR-466a-3p
- mmu-miR-466f-3p
- mmu-miR-466b-3p
- mmu-miR-503-5p
- mmu-miR-466e-3p
- mmu-miR-466p-3p
- mmu-miR-466m-3p
- mmu-miR-298-5p
- mmu-miR-466o-3p
- mmu-miR-467g
- mmu-miR-297b-3p
- mmu-miR-466c-3p
- mmu-miR-466l-3p
- mmu-miR-9-5p
- mmu-miR-17-5p
- mmu-miR-466d-3p
